Organism: Homo sapiens
Source: Gene Ontology annotations (part 1 of 9)
Aspect: cellular component
Further genes annotated only to more specific terms: 5567
Evidence codes: EXP inferred from experiment; HDA high-throughput direct assay; IBA biological aspect of ancestor; IC inferred by curator; IDA direct assay; IEA electronic annotation; IGI genetic interaction; IMP mutant phenotype; IPI physical interaction; ISO sequence orthology; ISS sequence or structural similarity; NAS non-traceable author statement; TAS traceable author statement

Genes annotated directly (3483):
- A1CF: located in, IDA PMID:12881431; IEA
- AANAT: is active in, IBA | located in, EXP PMID:11313340; IEA
- AARS1: is active in, IDA PMID:38512451 | located in, EXP PMID:27911835; TAS PMID:7654687; IEA
- AATF: located in, IDA PMID:14627703; IDA PMID:15207272; IEA
- ABCA12 (ATP binding cassette subfamily A member 12): located in, IDA PMID:23931754
- ABCA7: located in, EXP PMID:14592415; ISS; IEA
- ABCB1 (ATP binding cassette subfamily B member 1): located in, IDA PMID:35970996; IEA
- ABCB4: located in, IDA PMID:24045840; IEA
- ABCD1: located in, IDA (part of corticotroph; part of pituitary gland) PMID:17761426
- ABCE1: located in, IDA PMID:11585831; IEA
- ABCF1: located in, EXP PMID:19570978; IDA PMID:19570978; IEA
- ABHD14B: is active in, IBA | located in, EXP PMID:11053859; EXP PMID:14672934; EXP PMID:31478652; IEA
- ABHD5: located in, EXP PMID:18832586; IEA
- ABHD8: located in, IDA PMID:39225180; IEA
- ABI2: located in, EXP PMID:11516653; EXP PMID:7590236; TAS PMID:8649853; IEA
- ABI3: located in, IDA; NAS PMID:11956071; IEA
- ABL1: located in, IDA PMID:17515907; TAS PMID:20841568; IEA
- ABRAXAS2 (abraxas 2, BRISC complex subunit): located in, EXP PMID:20656690; IDA PMID:21195082; EXP PMID:21282113; EXP PMID:22974638; 5 more
- ABTB1: is active in, IBA | located in, EXP PMID:11494141; IEA
- ACAT2: located in, IDA PMID:7911016
- ACBD6 (acyl-CoA binding domain containing 6): located in, IDA PMID:37951597; IEA
- ACO1: located in, IMP PMID:1281544; NAS PMID:1738601; IEA
- ACOT11: is active in, IBA | located in, EXP PMID:22897136; IDA PMID:22897136; IEA
- ACP1: located in, IDA PMID:10940933; IEA
- ACP6: located in, IDA PMID:12010880
- ACSBG1: is active in, IBA | located in, IDA PMID:10954726; IEA
- ACSBG2: is active in, IBA | located in, IDA PMID:16371355; IEA
- ACSL4: located in, IDA PMID:11889465
- ACSS2 (acyl-CoA synthetase short chain family member 2): is active in, IBA | located in, IC PMID:10843999; ISS; IEA
- ACTA2: located in, IDA (part of coronary artery; part of aortic endothelial cell) PMID:11927518; IDA PMID:12355421; IDA PMID:17464107; IEA
- ACTB (actin beta): is active in, IBA | located in, TAS PMID:16130169; IDA PMID:24327345; IEA
- ACTC1: located in, IDA PMID:20962418
- ACTG2 (actin gamma 2, smooth muscle): located in, ISS (part of mesenchymal stem cell)
- ACTN1 (actinin alpha 1): located in, IDA PMID:16464232; IDA PMID:23434115
- ACTN4: located in, HDA PMID:16791210; IDA PMID:22351778; IDA (part of podocyte) PMID:25411248; IDA PMID:9508771; 1 more
- ACTR2: located in, IDA PMID:17220302; IDA PMID:22684256
- ACTR3: located in, IDA PMID:17220302
- ACTR5: is active in, IBA | located in, IDA PMID:19014934; IEA
- ACTRT1: located in, IDA PMID:28869610; IEA
- ACVR2A: located in, IDA PMID:14738881
- ACVR2B (activin A receptor type 2B): located in, IDA PMID:14738881
- ACY3: located in, EXP PMID:19486448; IEA
- ADAM10: located in, EXP PMID:30463011; IEA
- ADAM17: located in, IDA PMID:25468996; IEA
- ADAM8: located in, IDA PMID:18397961
- ADAP1: is active in, IBA | located in, IDA PMID:10333475; IDA PMID:10448098; IEA
- ADAP2 (ArfGAP with dual PH domains 2): is active in, IBA | located in, IDA PMID:14690521; IEA
- ADAR: is active in, IBA | located in, EXP PMID:19124606; IDA PMID:19124606; IDA PMID:23622242; IDA PMID:28355180; 2 more
- ADAT3: is active in, IBA | located in, IDA PMID:25916855; IEA
- ADCY10: is active in, IBA | located in, EXP PMID:12475901; TAS PMID:9874775; IEA
- ADCY2: located in, IDA PMID:11549699; IEA
- ADCY3: located in, IDA PMID:11549699; IEA
- ADCY4: located in, IDA PMID:11549699; IEA
- ADD1: located in, IDA PMID:25978380
- ADGRG6: located in, IDA PMID:15189448
- ADGRV1: is active in, IBA | located in, IDA PMID:16434480; IEA
- ADI1: located in, IDA PMID:11602742; IDA PMID:14718544; IEA
- ADIG: is active in, IBA | located in, ISS PMID:15567149
- ADK: located in, EXP PMID:19635462; IEA
- ADM (adrenomedullin): located in, IDA PMID:12379507
- ADPRS: located in, EXP PMID:16278211; IDA PMID:34479984; IEA
- ADRA1A: located in, IDA PMID:24567387; IEA
- ADRA1B: located in, IDA PMID:24567387; IEA
- ADRA2A: located in, IDA PMID:19477270
- ADRA2C: located in, IDA PMID:16605244
- ADRM1: is active in, IBA | located in, EXP PMID:16990800; IEA
- ADSS1: is active in, IBA | located in, IDA PMID:15786719; IEA
- AFAP1L1: located in, EXP PMID:21333378; IEA
- AFAP1L2: located in, IDA PMID:17412687; IEA
- AFG2A: is active in, IBA | located in, IDA; IDA PMID:18445686; IEA
- AFG2B (AAA ATPase AFG2B): located in, IDA PMID:18445686; IEA
- AFTPH: located in, EXP PMID:14665628; EXP PMID:15758025; IEA
- AGAP2 (ArfGAP with GTPase domain, ankyrin repeat and PH domain 2): is active in, IBA | located in, IDA PMID:14761976; TAS PMID:18374643; IEA
- AGAP3 (ArfGAP with GTPase domain, ankyrin repeat and PH domain 3): is active in, IBA | located in, ISO; IEA
- AGGF1: located in, IDA PMID:14961121; IEA
- AGL (amylo-alpha-1,6-glucosidase and 4-alpha-glucanotransferase): located in, IDA PMID:17908927; IEA
- AGO1: is active in, IBA | located in, IDA PMID:15260970; IDA PMID:17932509; IDA PMID:20014101
- AGO2: is active in, IBA | located in, IDA PMID:15260970; IDA PMID:17932509; IDA PMID:20014101
- AGO3: is active in, IBA | located in, IDA PMID:15260970
- AGO4: is active in, IBA | located in, IDA PMID:15260970
- AGTPBP1 (ATP/GTP binding carboxypeptidase 1): is active in, IBA | located in, EXP PMID:17244818; IDA PMID:23085998; IEA
- AHNAK: is active in, IBA | located in, IDA (part of myotube) PMID:22057634; IEA
- AHNAK2: is active in, IBA | located in, NAS (part of skeletal muscle tissue; existence overlaps skeletal muscle tissue regeneration) PMID:17185750; IEA
- AHR: located in, IDA PMID:15681594; IDA PMID:32818467; EXP PMID:34521881; IEA
- AICDA: is active in, IBA | located in, IDA; IDA PMID:14769937; IDA PMID:18722174; IEA
- AIF1 (allograft inflammatory factor 1): located in, IDA (part of microglial cell) PMID:12887599; IDA (part of microglial cell; part of white matter; part of microglial cell; part of gray matter) PMID:28601280; ISS; IEA
- AIFM1: located in, EXP PMID:15775970; EXP PMID:16365034; EXP PMID:33168626; IEA
- AIFM2: is active in, IBA | located in, EXP PMID:11980907; IDA PMID:12135761; EXP PMID:26689472; IEA
- AIM2 (absent in melanoma 2): is active in, IDA PMID:8454910 | located in, EXP PMID:19158675; IDA PMID:19158676; NAS PMID:19158676; EXP PMID:19158679; 2 more
- AIMP1: located in, NAS PMID:32644155
- AIMP2: located in, NAS PMID:32644155
- AIP: located in, TAS PMID:8972861; IEA
- AIPL1: located in, IDA PMID:12374762; IEA
- AIRE: located in, EXP PMID:11274163; EXP PMID:14974083; IEA
- AIRIM: is active in, IBA | located in, IDA PMID:22548824; IEA
- AK5: is active in, IBA | located in, EXP PMID:19647735; IEA
- AK9: is active in, IBA | located in, IDA PMID:23416111; IEA
- AKAP12: is active in, IBA | located in, TAS PMID:10858453
- AKAP13: located in, EXP PMID:9627117; IEA
- AKAP7: located in, EXP PMID:10613906; IEA
- AKAP8L: located in, EXP PMID:10748171; IDA PMID:11402034; IEA
- AKAP9: located in, EXP PMID:9915845; IEA
- AKR1C3 (aldo-keto reductase family 1 member C3): located in, EXP PMID:10622721; IDA (part of glomerular endothelial cell; part of Leydig cell) PMID:18574251; IDA (part of zona reticularis of adrenal gland) PMID:19336506; IDA (part of Leydig cell) PMID:19942269; 2 more
- AKR1C4: located in, TAS PMID:2187532
- AKR1D1: located in, EXP PMID:7508385; IEA
- AKT1: is active in, IDA PMID:26440888; IBA | located in, IDA PMID:19203586; TAS PMID:21432781; IDA PMID:25190803; ISS; 1 more
- AKT2: located in, EXP PMID:17565718; IDA PMID:23444369; IEA
- ALDH1A1 (aldehyde dehydrogenase 1 family member A1): located in, TAS PMID:2987944
- ALDH1A2 (aldehyde dehydrogenase 1 family member A2): located in, IDA PMID:18495959; IEA
- ALDH1A3: located in, IDA PMID:11585737; IEA
- ALDH3B1: is active in, IBA | located in, IDA PMID:20699116; IEA
- ALDH9A1 (aldehyde dehydrogenase 9 family member A1): located in, IDA PMID:1799975; TAS PMID:2925663; IEA
- ALKBH3: located in, EXP PMID:12486230; EXP PMID:12594517; EXP PMID:17979886; IEA
- ALKBH4: located in, EXP PMID:17979886; IEA
- ALKBH6: located in, IDA PMID:17979886; IEA
- ALKBH8: is active in, IBA | located in, EXP PMID:17979886; EXP PMID:20308323; IDA PMID:34948388; IEA
- ALOX12: located in, IDA PMID:8319693; IEA
- ALOX5: located in, EXP PMID:18978352; ISS; IEA
- ALYREF (Aly/REF export factor): located in, EXP PMID:19324961; IDA PMID:28418038; IEA
- AMACR: located in, IDA (part of basal-myoepithelial cell of mammary gland) PMID:15941950
- AMBRA1: is active in, IDA PMID:21358617; IEA | located in, IDA PMID:17589504
- AMOT: located in, IDA PMID:16043488
- AMOTL2: located in, IDA PMID:23911299; IEA
- ANAPC16: located in, EXP PMID:20360068; IEA
- ANG: is active in, IDA PMID:23047679; IDA PMID:23843625
- ANGEL2: located in, IDA PMID:17178830
- ANKFY1: located in, EXP PMID:10940552; IEA
- ANKLE1 (ankyrin repeat and LEM domain containing 1): is active in, IBA | located in, IDA PMID:22399800; IDA PMID:27245214; IEA
- ANKRD1: located in, IDA PMID:12054667; IDA (part of metanephric podocyte) PMID:17239933; IEA
- ANKRD13A (ankyrin repeat domain 13A): located in, IDA PMID:22298428
- ANKRD13B: located in, IDA PMID:22298428
- ANKRD13D: located in, IDA PMID:22298428
- ANKRD17 (ankyrin repeat domain 17): located in, EXP PMID:17276651; IDA PMID:22328336; IEA
- ANKRD45: located in, IDA PMID:31208154; IEA
- ANKZF1: located in, IDA PMID:28302725; IEA
- ANP32A: located in, IDA PMID:11729309; IDA PMID:12524539; EXP PMID:18180367; TAS PMID:8192856; 1 more
- ANP32B (acidic nuclear phosphoprotein 32 family member B): located in, IDA PMID:17178712; IEA
- ANXA1 (annexin A1): is active in, IBA | located in, IDA PMID:10772777; TAS PMID:16130169; IDA PMID:17008549; IDA PMID:19625660; 2 more
- ANXA11: is active in, IBA | located in, IDA PMID:12601007; IDA PMID:12805373; EXP PMID:28469040; IDA PMID:7508441; 1 more
- ANXA2: is active in, IBA | located in, IDA PMID:21645192; IDA PMID:25139904; IDA PMID:26812398; IEA
- ANXA3: is active in, IBA | located in, IDA PMID:17205602
- ANXA4: is active in, IBA | located in, TAS PMID:16130169; IDA PMID:20237821
- ANXA5: is active in, IBA | located in, TAS PMID:16130169
- AOC2: located in, EXP PMID:19588076; IDA PMID:19588076; IEA
- AOC3 (amine oxidase copper containing 3): located in, IDA PMID:23349812
- AP1G1: located in, EXP PMID:15758025; TAS PMID:9733768; IEA
- AP5Z1: located in, IDA PMID:20613862; IEA
- APBB1: is active in, IBA | located in, IDA PMID:18468999; IEA
- APBB3: is active in, IBA | located in, TAS PMID:10081969; IEA
- APC: located in, EXP PMID:10947987; IDA PMID:11035805; IDA PMID:12955080; IDA PMID:20937854; 1 more
- APC2: located in, IDA PMID:11691822; IEA
- APEH: located in, EXP PMID:10719179; IEA
- APEX1: located in, IDA PMID:9560228; IEA
- API5: located in, NAS PMID:11075807; IEA
- APIP: is active in, IBA | located in, IDA PMID:23285211; IEA
- APOB: located in, IDA PMID:22580899; IEA
- APOBEC1: is active in, IBA | located in, IDA PMID:22580899; IEA
- APOBEC3A (apolipoprotein B mRNA editing enzyme catalytic subunit 3A): is active in, IBA | located in, IDA PMID:16527742; IDA PMID:21123384; IDA PMID:21835787; IEA
- APOBEC3C: is active in, IBA | located in, IDA PMID:21835787; EXP PMID:22977230; IEA
- APOBEC3D (apolipoprotein B mRNA editing enzyme catalytic subunit 3D): is active in, IBA | located in, IDA PMID:21835787; EXP PMID:27289067; EXP PMID:27428332; IEA
- APOBEC3F: is active in, IBA | located in, IDA PMID:16527742; IDA PMID:16699599; IDA PMID:21835787; IEA
- APOBEC3G: is active in, IBA | located in, EXP PMID:12808466; IDA PMID:16527742; IDA PMID:16699599; EXP PMID:18667511; 3 more
- APOBEC3H: is active in, IDA PMID:29290613; IBA | located in, IDA PMID:18779051; EXP PMID:21653666; IDA PMID:21835787; IEA
- APOE: located in, NAS PMID:8083695; TAS PMID:9622609
- APP: colocalizes with, IDA (part of macrophage) PMID:11689470 | located in, EXP PMID:11544248; IDA PMID:18509662; IDA (part of microglial cell; part of astrocyte) PMID:18723082; IGI with APP, MAPT, PSEN1 (part of hippocampal formation) PMID:19808651; 2 more
- APPBP2: located in, NAS PMID:11742091; TAS PMID:9843960
- APPL1 (adaptor protein, phosphotyrosine interacting with PH domain and leucine zipper 1): located in, IDA PMID:19433865; IDA PMID:19661063; IDA PMID:21291857; IEA
- APRT: is active in, IBA | located in, TAS PMID:16130169; IEA
- APTX: located in, EXP PMID:15276230; IEA
- AQP1: located in, IDA PMID:16814974; IDA PMID:17645239; IDA PMID:18509662; IDA PMID:19545896; 1 more
- AQP3: located in, IDA PMID:18718702; IDA PMID:19545896
- AQP4: located in, IDA PMID:18392839
- AQP7: located in, IDA PMID:18718702
- AR: located in, EXP PMID:12958311; IDA PMID:15572661; IDA PMID:17510388; EXP PMID:17587566; 3 more
- ARAP1: is active in, IBA | located in, EXP PMID:11804590; IEA
- ARC: located in, IDA PMID:21834987
- ARFGEF3 (ARFGEF family member 3): located in, EXP PMID:19496786; IEA
- ARFIP2: located in, IDA PMID:25468996; TAS PMID:9312003
- ARG1: is active in, IBA | located in, EXP PMID:16141327; TAS PMID:3540966
- ARHGAP1: is active in, IBA | located in, IDA PMID:25468996; IEA
- ARHGAP18: is active in, IBA | located in, IMP PMID:21865595; IEA
- ARHGAP19: is active in, IBA | located in, IDA (exists during prophase; exists during metaphase) PMID:24259668; IEA
- ARHGAP26: located in, EXP PMID:27512058; EXP PMID:38081847; IEA
- ARHGAP29: is active in, IBA | located in, IDA PMID:25468996
- ARHGAP4: is active in, IBA | located in, IDA; TAS PMID:8570618; IEA
- ARHGAP45: located in, EXP PMID:24086303; IEA
- ARHGAP5: located in, TAS PMID:8537347; IEA
- ARHGAP6: located in, IMP PMID:10699171; IEA
- ARHGDIA: located in, EXP PMID:23434736; IEA
- ARHGDIB: located in, TAS PMID:16130169; IEA
- ARHGEF1: is active in, IBA | located in, TAS PMID:10747909; IEA
- ARHGEF11: is active in, IBA | located in, IDA PMID:15755723; IEA
- ARHGEF12: is active in, IBA | located in, IDA PMID:15755723; IEA
- ARHGEF2: located in, EXP PMID:15827085; IDA PMID:21887730; IEA
- ARHGEF40: is active in, IBA | located in, EXP PMID:15107133; EXP PMID:16143467; EXP PMID:25795300; EXP PMID:30929300; 1 more
- ARHGEF5: is active in, IBA | located in, IDA PMID:14662653; IEA
- ARID4B: located in, EXP PMID:15247124; IEA
- ARIH1: is active in, IBA | located in, IDA PMID:11278816; EXP PMID:21590270; IDA PMID:23059369; IEA
- ARIH2: is active in, IBA | located in, IDA PMID:19340006; IEA
- ARL16: located in, IDA PMID:21233210; EXP PMID:35196065; IEA
- ARL4C: is active in, IBA | located in, IDA PMID:19409876; IEA
- ARL4D: is active in, IBA | located in, IDA PMID:17398095; IEA
- ARL8A: located in, IDA PMID:15331635
- ARL8B: located in, IDA PMID:15331635
- ARMC1: located in, EXP PMID:31644573; IEA
- ARMC5: is active in, IDA PMID:35862218 | located in, IDA PMID:24283224; IMP PMID:24283224; IDA PMID:35687106; IDA PMID:38225631; 1 more
- ARMC8: located in, IDA PMID:17467196; IEA
- ARMH3: located in, EXP PMID:31519766; IEA
- ARPC5: located in, TAS PMID:9359840
- ARR3: located in, TAS PMID:8224247
- ARRB1 (arrestin beta 1): is active in, IBA | located in, IDA PMID:10823817; IDA PMID:15611106; IDA PMID:16325578; IEA
- ARRB2: is active in, IC PMID:26839314; IBA | located in, IDA PMID:12958365; IDA PMID:15611106; IDA PMID:16325578; IDA PMID:16820410; 2 more
- ARRDC3: is active in, IBA | located in, EXP PMID:16269462; EXP PMID:23208550; IEA
- ARRDC4 (arrestin domain containing 4): is active in, IC PMID:28594402; IBA
- ARVCF: is active in, IBA | located in, IDA PMID:24644279; IEA
- ASB1: located in, EXP PMID:33431678; IEA
- ASB10: located in, IDA PMID:22156576; IEA
- ASB3: located in, EXP PMID:39162488; EXP PMID:39266719; IEA
- ASB8: located in, EXP PMID:32298923; IEA
- ASCL2: located in, IDA (part of trophoblast cell) PMID:12917334; IEA
- ASDURF: located in, EXP PMID:23160002; IEA
- ASL: located in, TAS PMID:282632
- ASPNAT: located in, IDA PMID:19524112; IDA PMID:20385109; IEA
- ASRGL1: is active in, IBA | located in, IDA PMID:27106100; ISS; IEA
- ASS1: located in, TAS PMID:6194510
- ASTL: located in, ISS; IEA; ISS PMID:22206759
- ATCAY: is active in, IBA | located in, IDA PMID:16899818; IEA
- ATE1: is active in, IBA | located in, IDA PMID:9858543; IEA
- ATF2: located in, IDA PMID:22304920; IEA
- ATF4: located in, IDA (part of substantia nigra; part of neuron) PMID:23392669; ISS; IEA
- ATF5: located in, EXP PMID:15358120; IEA
- ATF7: located in, EXP PMID:21858082; IEA
- ATG101: located in, EXP PMID:19597335; IEA
- ATG13 (autophagy related 13): is active in, IC PMID:29487085
- ATG14: located in, EXP PMID:19050071; EXP PMID:37632749; IEA
- ATG16L1: located in, EXP PMID:23392225; IEA
- ATG3: is active in, IDA PMID:11825910 | located in, IEA
- ATG4B: is active in, IBA | located in, EXP PMID:29165041; IEA
- ATG4D: is active in, IBA | located in, EXP PMID:19549685; IEA
- ATG5: located in, EXP PMID:17709747; IEA; ISS
- ATG7: is active in, IBA | located in, IDA PMID:20543840; IEA
- ATN1: located in, TAS PMID:7647802; IEA
- ATP1A2: located in, IDA PMID:12539047; IEA
- ATP2B2: located in, IDA PMID:15765049
- ATP6V1A: located in, EXP PMID:29668857; EXP PMID:33208464; IEA
- ATP6V1B1: located in, IEA; ISS PMID:14585495
- ATP7B: located in, EXP PMID:9307043; IEA
- ATXN1: located in, IDA PMID:7647801; IEA
- ATXN10: located in, IDA; IDA PMID:15201271; IDA PMID:25666058
- ATXN2: located in, IDA (part of Purkinje cell) PMID:10814712; IDA PMID:10973246; IDA PMID:17392519; IEA
- ATXN3: located in, TAS PMID:9124802; IEA
- ATXN7: located in, EXP PMID:12533095; IEA
- ATXN7L3B: located in, IDA PMID:27601583; IEA
- ATXN8OS: located in, IDA PMID:24040107; IEA
- AXDND1: is active in, IBA | located in, IDA PMID:31429579; IDA PMID:34759295; IEA
- AXIN1: located in, IDA PMID:12072559; EXP PMID:16601693; IDA PMID:17569865; IDA PMID:21383061; 1 more
- AXIN2: located in, IDA PMID:21383061; IEA
- AZI2: is active in, IBA | located in, EXP PMID:14560022; IEA
- BAALC: is active in, IBA | located in, IDA PMID:11707601; IEA
- BABAM1: located in, IDA PMID:19261749; IDA PMID:24075985; IPI PMID:31253574; NAS PMID:31253574; 1 more
- BABAM2 (BRISC and BRCA1 A complex member 2): located in, IDA PMID:15465831; IDA PMID:24075985; IPI PMID:31253574; NAS PMID:31253574; 1 more
- BACH1: located in, HDA PMID:16791210
- BACH2: located in, EXP PMID:17018862; EXP PMID:28530713; IEA
- BAG1: is active in, IBA | located in, TAS PMID:8947043; IEA
- BAG3: is active in, IBA | located in, IDA PMID:26159920; IEA
- BAG6: located in, IDA PMID:21636303
- BAIAP2 (BAR/IMD domain containing adaptor protein 2): located in, TAS PMID:10343108; IEA
- BAMBI: located in, IDA PMID:10942595; IDA PMID:18756595
- BANF1: located in, EXP PMID:16495336; IDA PMID:18005698; IDA PMID:22194607; EXP PMID:24600006; 1 more
- BANP: located in, IDA PMID:26080397; IEA
- BAP1: is active in, IBA | located in, IDA PMID:18757409; IDA PMID:19188440; EXP PMID:19815555; IDA PMID:24703950; 1 more
- BARD1: located in, IDA PMID:15265711
- BASP1: is active in, IBA | located in, IDA PMID:14701728; IEA
- BAX: located in, IDA PMID:16302269; EXP PMID:27558414; IDA PMID:29531808; IEA
- BBIP1: located in, IDA PMID:19081074; IEA
- BBS7: located in, EXP PMID:22072986; IEA
- BCAR1: is active in, IBA | located in, EXP PMID:12832404; IDA PMID:8070403; IEA
- BCAS1: located in, EXP PMID:14567997; ISS; IEA
- BCAS3: located in, IDA PMID:16617102; IDA PMID:17505058; IDA PMID:18030336; EXP PMID:33499712; 1 more
- BCAT1: is active in, ISS | located in, ISS; IEA
- BCDIN3D (BCDIN3 domain containing RNA methyltransferase): is active in, IBA | located in, IDA PMID:23063121; IEA
- BCL10 (BCL10 immune signaling adaptor): located in, IDA PMID:11021819; IDA PMID:11053425; IDA PMID:11238466; IDA PMID:11278692; 2 more
- BCL2: located in, IDA PMID:11530860; IDA PMID:7546744; ISS; IEA
- BCL2A1 (BCL2 related protein A1): located in, IDA PMID:34245648; IEA
- BCL2L1: located in, IDA PMID:20673843
- BCL3: located in, IDA PMID:11387332; IEA
- BDH2: is active in, IBA | located in, IDA PMID:16380372; IEA
- BECN1: located in, EXP PMID:19713971; EXP PMID:21364619; IDA PMID:22498477; EXP PMID:25484083; 1 more
- BEX4: is active in, IBA | located in, IDA PMID:27512957; IEA
- BEX5: is active in, IBA | located in, EXP PMID:15958283; IEA
- BGLAP: located in, IDA (part of osteocyte) PMID:11856645
- BHLHA9 (basic helix-loop-helix family member a9): located in, IDA PMID:25466284; IEA
- BHLHE40: located in, EXP PMID:21829689; IEA
- BICD2: located in, IMP PMID:17139249; EXP PMID:23664116; EXP PMID:23664120; IEA
- BID: located in, EXP PMID:14583606; IEA
- BIN1: located in, IDA; IDA (part of neuron; part of brain; part of astrocyte; part of brain) PMID:25051234; EXP PMID:9182667; IEA
- BIN2: located in, EXP PMID:23285027; IEA
- BIRC2: is active in, IBA | located in, IDA PMID:16510124; IDA PMID:18239673; IEA
- BIRC3: is active in, IBA | located in, IDA PMID:15665297; IDA PMID:16123224; IEA
- BIRC5: is active in, IBA | located in, IDA; IDA PMID:16291752; IDA PMID:20627126; EXP PMID:20826784; 3 more
- BIRC7: is active in, IBA | located in, IDA PMID:17294084; IEA
- BKGD: located in, IDA PMID:37277441; IEA
- BLMH: is active in, IBA | located in, IDA PMID:31875550; TAS PMID:8639621; IEA
- BLOC1S6: located in, IDA PMID:12019270; IDA PMID:12191018; IEA
- BLVRB: is active in, IDA PMID:38056462 | located in, EXP PMID:7929092; IEA
- BLZF1: located in, NAS PMID:11056056; IEA
- BMI1: located in, EXP PMID:16882984; IEA
- BMP10: located in, IDA (part of heart) PMID:17921333
- BNIP1: located in, IDA PMID:7954800
- BNIP2: is active in, IBA | located in, IDA PMID:7954800; IEA
- BOK (BCL2 family apoptosis regulator BOK): located in, IDA PMID:15868100; IDA PMID:16302269; IDA PMID:19942931; IDA PMID:20673843; 2 more
- BOLA2: located in, IDA PMID:22746225; NAS PMID:32910989; IEA
- BOLL: is active in, IBA | located in, IDA PMID:11390979; IDA PMID:31429579; IEA
- BPIFB3: located in, IDA PMID:12837268; IEA
- BPTF: located in, EXP PMID:15379550; TAS PMID:7621746; IEA
- BRAF: is active in, IBA | located in, EXP PMID:19710016; IEA
- BRAP: is active in, IBA | located in, IDA PMID:9497340; IEA
- BRAT1 (BRCA1 associated ATM activator 1): is active in, IDA PMID:39032489 | located in, IDA PMID:25631046; IEA
- BRCA1: located in, IDA PMID:20160719; IEA
- BRCC3: located in, EXP PMID:20656690; IDA PMID:24075985; IPI PMID:31253574; NAS PMID:31253574; 1 more
- BRD7: located in, TAS PMID:10526152
- BRI3: located in, EXP PMID:30983867; IEA
- BRINP1: is active in, IBA | located in, IDA PMID:11420708; EXP PMID:14712213; IEA
- BRIP1 (BRCA1 interacting DNA helicase 1): located in, IDA PMID:14504288; IDA PMID:23585563; IEA
- BRMS1: located in, IDA PMID:20830743; IEA
- BRPF1: located in, EXP PMID:18794358; IDA PMID:27939640; IEA
- BRSK1: located in, IDA PMID:15150265; IEA
- BRSK2: located in, IDA PMID:22713462; IDA PMID:23907667
- BST2: colocalizes with, IDA PMID:22065321 | located in, IEA
- BTBD1: located in, EXP PMID:11818025; EXP PMID:12878161; IEA
- BTBD17: colocalizes with, ISS
- BTBD2: located in, EXP PMID:12878161; IEA
- BTF3: located in, IDA PMID:10982809; IEA
- BTG1: is active in, IBA | located in, IDA PMID:11420681; IMP PMID:11420681
- BTG3: is active in, IBA | located in, IDA PMID:9632145
- BTK: is active in, IDA PMID:17823121 | located in, EXP PMID:11016936; TAS PMID:15046600; EXP PMID:25704810; IEA
- BTRC: is active in, IC PMID:10066435 | located in, ISS; IEA
- BUB1B: located in, IDA; IDA PMID:14706340; IDA PMID:20220147; IDA PMID:9763420; 1 more
- BUD23: located in, EXP PMID:24488492; IEA
- BYSL: is active in, IBA | located in, TAS PMID:9560222; IEA
- BZW1: is active in, IBA | located in, IDA PMID:10942595; IDA PMID:25468996; IEA
- BZW2: is active in, IBA | located in, IDA PMID:21745818; IDA PMID:25468996; IEA
- C10orf88: located in, IDA PMID:25063848; IEA
- C10orf90: located in, IDA PMID:20844083; IEA
- C12orf57: located in, IDA PMID:23453666; IEA
- C1D: located in, EXP PMID:11801738; IEA
- C1orf116: is active in, IBA | located in, IDA PMID:15525603; IEA
- C1QBP: located in, EXP PMID:11493647; EXP PMID:9299613; ISS; IEA
- C3orf22: is active in, IBA | located in, IDA PMID:31429579; IEA
- C4orf46: located in, EXP PMID:25059753; IEA
- C6orf89: located in, IDA PMID:21857995; IDA PMID:23460338; IEA
- C8orf17: located in, IDA PMID:17143515; IEA
- C9orf50: is active in, IBA | located in, IDA PMID:31429579; IEA
- C9orf72: located in, EXP PMID:21944778; IDA PMID:27037575; IDA PMID:27193190; NAS PMID:27617292; 2 more
- CA2: is active in, IBA | located in, IDA PMID:114507; IDA PMID:15990874; IEA
- CA3: is active in, IBA | located in, EXP PMID:18618712; IEA
- CAB39: located in, IDA PMID:14517248; IEA
- CABP4: located in, EXP PMID:19338761; IEA
- CABYR: is active in, IBA | located in, IDA PMID:11820818; IDA PMID:18421703; IEA
- CACNA1A: located in, IDA PMID:16595610
- CACNA1C (calcium voltage-gated channel subunit alpha1 C): located in, IDA PMID:11206130; IEA
- CACNA1G: located in, IDA PMID:26715324; IEA
- CACNA1S: located in, IDA PMID:11206130
- CACNB3: located in, EXP PMID:34234349; IEA
- CALCA: located in, IDA PMID:17267696
- CALCOCO2: located in, IDA PMID:9230084
- CALCRL: located in, IDA PMID:10882736
- CALM1: is active in, IBA | located in, TAS PMID:10899953; IDA PMID:27165696
- CALM2: is active in, IBA | located in, TAS PMID:10899953; IDA PMID:27165696
- CALM3: is active in, IBA | located in, TAS PMID:10899953
- CALR: located in, IDA PMID:1911778
- CAMK1D: is active in, IBA | located in, IDA PMID:11050006; IDA PMID:16324104; IEA
- CAMK2D: is active in, IBA | located in, ISS (part of heart) PMID:12676814
- CAMKK2 (calcium/calmodulin dependent protein kinase kinase 2): located in, EXP PMID:21957496; IEA
- CAMKMT: located in, EXP PMID:23285036; IDA PMID:23349634; IEA
- CAMLG: located in, IDA PMID:20553626
- CAMSAP3: located in, IDA PMID:19041755; IEA
- CAND1: located in, IDA PMID:21249194; IEA
- CAPG: located in, EXP PMID:17081065; IDA PMID:18266911; IDA PMID:18938132; IDA (existence overlaps mitotic cell cycle) PMID:19166812; 2 more
- CAPN1 (calpain 1): is active in, IBA | located in, EXP PMID:21531719; EXP PMID:8769305; IEA
- CAPN3 (calpain 3): is active in, IBA | located in, IDA PMID:19386580; IDA (part of muscle tissue) PMID:19556129; IEA
- CAPRIN1: is active in, IDA PMID:31439799; IDA PMID:34074792; IBA | located in, IDA PMID:28733330
- CAPRIN2: is active in, IBA | located in, IDA PMID:14593112; IEA
- CARD10: is active in, IBA | located in, NAS PMID:11259443; IEA
- CARD11: is active in, IBA | located in, IDA PMID:12154360; EXP PMID:17287217; IEA
- CARD14: is active in, IBA | located in, IDA PMID:11278692; IDA PMID:21302310; IEA
- CARD8: is active in, IDA PMID:24517500 | located in, IDA PMID:15030775; EXP PMID:33154409; IEA
- CARD9 (caspase recruitment domain family member 9): is active in, IDA PMID:26488816; IBA | located in, IDA PMID:11053425; IEA
- CARM1: located in, IDA PMID:15221992; EXP PMID:19843527; IEA
- CARMIL1: located in, EXP PMID:19846667; IEA
- CARMIL2: located in, IDA PMID:19846667; IDA PMID:26466680; IEA
- CARMIL3: located in, IDA PMID:21102520; IEA
- CARS1: is active in, IBA | located in, IDA PMID:11347887; NAS PMID:11347887; IDA PMID:30824121; IEA
- CASC3: located in, EXP PMID:12080473; IEA
- CASK: located in, IDA PMID:18664494; ISS; IEA | part of, IEA
- CASKIN1: located in, IEA; ISS PMID:12040031
- CASKIN2: located in, IEA; ISS PMID:12040031
- CASP1: is active in, IDA PMID:20197547; TAS PMID:22464733 | located in, NAS PMID:19158676; NAS PMID:24803432; NAS PMID:28263976; IDA PMID:7595215; 1 more
- CASP14: is active in, IBA | located in, EXP PMID:11175259; EXP PMID:12200134; EXP PMID:22825846; IEA | part of, IDA PMID:23377137
- CASP2: is active in, IBA | located in, NAS PMID:28432080; IEA
- CASP3: is active in, IDA PMID:17167422; IBA | located in, EXP PMID:15003516; IEA
- CASP6: is active in, IBA | located in, IDA PMID:27911442; IEA
- CASP7: is active in, IDA PMID:21555521; IBA | located in, IDA PMID:17167422; TAS PMID:8576161
- CASP8: is active in, IDA PMID:17167422; IBA | located in, NAS PMID:16630894; ISS; IEA
- CASP8AP2: located in, IDA PMID:12477726; IDA PMID:17245429; IEA; ISS (part of mesenchymal stem cell; existence overlaps response to oxidative stress) PMID:19721136
- CASQ2: located in, IDA PMID:22123818
- CASS4: is active in, IBA | located in, IDA PMID:23001926; IMP PMID:27677288
- CATIP: located in, IDA PMID:24475127; IDA PMID:32503832; IEA
- CAV1: located in, IDA PMID:26918609; IEA
- CAVIN1: is active in, IBA | located in, IDA PMID:17026959
- CAVIN2: is active in, IBA | located in, IDA PMID:18332105
- CBLL2: located in, EXP PMID:20657603; IEA
- CBR3: located in, EXP PMID:18493841; IEA
- CBS: is active in, IBA | located in, EXP PMID:17087506; IDA PMID:23981774; IEA
- CBY1: located in, EXP PMID:19435523; IEA
- CC2D1A: located in, EXP PMID:16033914; IEA
- CCAR2: located in, IDA PMID:15824730; IDA PMID:20160719; IDA PMID:24824780; IEA
- CCDC120: located in, EXP PMID:25326380; IEA
- CCDC125: is active in, IBA | located in, IDA PMID:19787194; IEA
- CCDC134: located in, EXP PMID:22644376; IEA
- CCDC69: colocalizes with, IBA
- CCDC8: located in, IDA PMID:24793695; IEA
- CCDC88C: is active in, IBA | located in, IDA PMID:25062847; IDA PMID:26126266; IEA
- CCDC92: located in, EXP PMID:32528005; IEA
- CCL3: located in, IDA PMID:21784977
- CCM2: located in, IDA PMID:16037064; IEA
- CCN3: located in, IMP PMID:15181016; ISS; IEA
- CCNA2: is active in, IBA | located in, IDA PMID:1312467; EXP PMID:17698606; IDA PMID:23791195; IEA
- CCNB1: is active in, IBA | located in, IDA PMID:11331587; IDA PMID:17850284; IDA PMID:20725088; IEA
- CCND1: is active in, IBA | located in, IDA PMID:29279382; EXP PMID:9106657; IEA
- CCND2: is active in, IBA | located in, EXP PMID:18827403; IEA
- CCND3: is active in, IBA | located in, EXP PMID:15358120; IEA
- CCNO: is active in, IBA | located in, IDA PMID:24747639; IEA
- CCR2: is active in, IBA | located in, IDA PMID:15995708
- CCR5: is active in, IBA | located in, TAS PMID:10415069
- CCS (copper chaperone for superoxide dismutase): located in, IDA PMID:9726962

GO term: cytoplasm
The contents of a cell excluding the plasma membrane and nucleus, but including other subcellular structures.
Identifier: GO:0005737
Parent terms: is a cellular anatomical structure; part of intracellular anatomical structure
Child terms with annotated genes: cytoplasmic ubiquitin ligase complex (13); protein phosphatase type 1 complex (23); cytoplasmic exosome (RNase complex) (14); cytoplasmic cyclin-dependent protein kinase holoenzyme complex (2); phagophore assembly site (36); polkadots (2); mitochondrion (1761); vacuole (912); endoplasmic reticulum (2141); endoplasmic reticulum-Golgi intermediate compartment (140); Golgi apparatus (1578); cytosol (5163); eukaryotic translation initiation factor 2 complex (5); eukaryotic translation initiation factor 2B complex (5); eukaryotic translation initiation factor 3 complex (16); eukaryotic translation elongation factor 1 complex (5); nascent polypeptide-associated complex (5); cytoplasmic microtubule (121); neurofilament (12); cell cortex (325); acetolactate synthase complex (1); phosphorylase kinase complex (5); protein farnesyltransferase complex (2); Rab-protein geranylgeranyltransferase complex (4); phenylalanine-tRNA ligase complex (2); eukaryotic translation initiation factor 4F complex (13); sarcoplasm (87); glutamate-cysteine ligase complex (2); translation release factor complex (3); membrane coat (96); SNARE complex (46); SCAR complex (11); PAN complex (2); cytoplasmic vesicle (2624); N-terminal protein acetyltransferase complex (10); G-protein beta/gamma-subunit complex (2); mitochondrial cloud (1); Atg12-Atg5-Atg16 complex (6); proteasome storage granule (19); methylosome (14); pICln-Sm protein complex (6); SMN-Sm protein complex (18); Scrib-APC-beta-catenin complex (2); keratohyalin granule (4); cytoplasmic ribonucleoprotein granule (249); UFD1-NPL4 complex (2); microbody (149); glycogen granule (4); RAVE complex (4); contractile muscle fiber (251); multi-eIF complex (2); translation initiation ternary complex (1); tricarboxylic acid cycle heteromeric enzyme complex (14); electron transfer flavoprotein complex (2); pyruvate dehydrogenase (lipoamide) phosphatase complex (2); perinuclear region of cytoplasm (754); signal recognition particle (162); Ski complex (3); germ plasm (28); phagophore (3)
